microRNA set: G6PD
Species: Homo sapiens
Database: miEAA, miRTarBase mature

microRNAs (26):
hsa-miR-541-3p, hsa-miR-4685-5p, hsa-miR-6837-5p, hsa-miR-1-3p, hsa-miR-8089, hsa-miR-4648, hsa-miR-4283, hsa-miR-6846-5p, hsa-miR-571, hsa-miR-654-5p, hsa-miR-7113-5p, hsa-miR-1302, hsa-miR-92b-3p, hsa-miR-6805-5p, hsa-miR-6769b-5p, hsa-miR-206, hsa-miR-2467-3p, hsa-miR-4298, hsa-miR-26b-5p, hsa-miR-6798-5p, hsa-miR-6848-5p, hsa-miR-92a-2-5p, hsa-miR-335-5p, hsa-miR-504-3p, hsa-miR-6769a-5p,
hsa-miR-3678-3p
